Organism: Mus musculus
Source: Alliance of Genome Resources curated wild-type expression
Aspect: anatomical structure

Genes expressed here (10):
- Uchl1 (ubiquitin carboxy-terminal hydrolase L1): (TS21, immunohistochemistry) PMID:22689348; (TS21, immunohistochemistry) PMID:12074562; 1 more
- Myh11 (myosin, heavy polypeptide 11, smooth muscle): (TS25, immunohistochemistry) PMID:8620598
- Nkx3-1 (NK3 homeobox 1): (TS21, RNA in situ) PMID:10415359
- Hmx1 (H6 homeobox 1): (TS22, RNA in situ) PMID:11091080
- Chga (chromogranin A): (TS21, immunohistochemistry) PMID:22689348
- Sost (sclerostin): (TS23, RNA in situ) PMID:17195180; (TS27, RNA in situ) PMID:17195180; 1 more
- Fgf14 (fibroblast growth factor 14): (TS22, RNA in situ) PMID:10640713
- Glmn (glomulin, FKBP associated protein): (TS22, RNA in situ) PMID:15053987
- Tubb3 (tubulin, beta 3 class III): (TS22, immunohistochemistry) PMID:12074562; (TS21, immunohistochemistry) PMID:22689348; 1 more
- Th (tyrosine hydroxylase): (TS21, immunohistochemistry) PMID:22689348

Structure: common carotid artery
Identifier: EMAPA:17855
Parent terms: is a carotid artery
